STK36 (serine/threonine kinase 36)
Homo sapiens, KEA3, mentha library

Content: binding partners from mentha

Interacting proteins (14):
ARMC6, CDC37, CDK5RAP2, CLNK, FRMPD4, GLI1, GLI2, GLI3, H3C12, HSP90AA1, MAST2, MID1, STK36, SUFU
